# head development variant

Organism: Caenorhabditis elegans
Source: WormBase phenotype annotations

Variations in the progression of the anterior end of the animal over time from an initial condition to a later condition compared to control animals.

Genes whose perturbation gives this phenotype (1):
- sma-8: (allele) WB:WBVar00144572

Identifier: WBPhenotype:0000803
Parent terms: is a organism segment development variant
